regulation of regulated secretory pathway (GO:1903305)
Homo sapiens, miEAA, GO Annotations indirect mature

microRNAs (21):
- hsa-let-7a-5p
- hsa-let-7b-5p
- hsa-let-7c-5p
- hsa-let-7d-5p
- hsa-let-7e-5p
- hsa-let-7f-5p
- hsa-let-7g-5p
- hsa-let-7i-5p
- hsa-miR-202-3p
- hsa-miR-335-5p
- hsa-miR-34a-5p
- hsa-miR-4458
- hsa-miR-4500
- hsa-miR-4678
- hsa-miR-4699-3p
- hsa-miR-5683
- hsa-miR-711
- hsa-miR-7162-3p
- hsa-miR-8064
- hsa-miR-8485
- hsa-miR-98-5p
